P02721 ATP synthesis
Homo sapiens, miEAA, miRWalk Pathways mature

microRNAs (35):
hsa-let-7f-5p, hsa-miR-100-5p, hsa-miR-101-3p, hsa-miR-1229-3p, hsa-miR-125b-5p, hsa-miR-1301-3p, hsa-miR-148a-3p, hsa-miR-149-5p, hsa-miR-151a-5p, hsa-miR-16-5p, hsa-miR-17-5p, hsa-miR-18a-3p, hsa-miR-193b-3p, hsa-miR-23a-3p, hsa-miR-23b-3p, hsa-miR-24-3p, hsa-miR-26a-5p, hsa-miR-30b-5p, hsa-miR-320a-3p, hsa-miR-320b, hsa-miR-320c, hsa-miR-324-3p, hsa-miR-324-5p, hsa-miR-331-3p, hsa-miR-339-3p,
hsa-miR-361-5p, hsa-miR-423-5p, hsa-miR-615-3p, hsa-miR-629-3p, hsa-miR-652-3p, hsa-miR-744-5p, hsa-miR-877-3p, hsa-miR-92a-3p, hsa-miR-93-3p, hsa-miR-93-5p
